# Immature neutrophil, Blood

Organism: Homo sapiens
Source: CellMarker 2.0
Tissue: Blood
Condition: normal

Marker genes (5):
- FUT4 (fucosyltransferase 4): reported as CD15; experiment (PMID 33584717)
- FCGR3A (Fc gamma receptor IIIa): reported as CD16; experiment (PMID 33584717, 33841435)
- ITGAM (integrin subunit alpha M): experiment (PMID 33841435)
- CEACAM8 (CEA cell adhesion molecule 8): reported as CD66b; experiment (PMID 33841435)
- CD101 (CD101 molecule): experiment (PMID 33841435)

Cell Ontology: CL:0000776
Papers: Persistent Systemic Inflammation in Patients With Severe Burn Injury Is Accompanied by Influx of Immature Neutrophils and Shifts in T Cell Subsets and Cytokine Profiles. Frontiers in immunology 2021 (PMID 33584717) | Neutrophils in COVID-33. Frontiers in immunology 2021 (PMID 33841435)
